Organism: Homo sapiens
Source: Harmonizome dataset DISEASES Text-mining Gene-Disease Association Evidence Scores
Set type: disease
Association: gene-disease associations from automated text-mining of biomedical literature
Measurement: association by text-mining

Genes (1645):
PRNP, MBP, APOE, PLAT, MAPT, HTT, TH, APP, IFNB1, ACHE, PSEN1, MOG, BCHE, SOD2, BDNF, LRRK2, BACE1, AQP4, CD4, MAOB, ATXN3, GDNF, FXN, NGF, CHAT,
CASP3, TARDBP, TNF, ALB, ACE, GFAP, PSEN2, SCN1A, CRP, SMN2, COMT, ADAMTS2, SNCA, C9orf72, CDK5, GRN, IL1B, PLP1, NOTCH3, CACNA1A, FUS, ARSA, NOTCH4, SMN1, HEXA,
MMP9, CHRNA4, INS, DRD2, IL6, MAP2, IGKV1-17, SLC1A2, RBFOX3, F2, DDC, PRKN, SPAST, GAD2, SYP, CALB1, S100B, AKT1, MTHFR, COL6A1, ATXN1, NOTCH1, NPS, GALC, HSPA4,
CAT, IDE, GOLPH3, SLC18A2, BAX, TAC1, YWHAQ, MAOA, AIF1, GRIN2B, VIM, VCP, ATXN2, GPX1, ICAM1, PINK1, POMC, DCX, GPX4, JUN, CCL2, CALCA, F5, GPX5, SOD1,
PVALB, NES, GLB1, GSK3B, PLG, NCSTN, PHF1, DECR1, MME, ENO2, HEXB, HMOX1, ATP1A2, PANK2, ASPA, IGF1, DNAH8, MMD, FOS, PTGS2, LGI1, CREB1, REN, PARK7, SMUG1,
SCN8A, CNTF, ABCD1, TGFB1, NOS3, SNCB, ALS2, ADAM10, SERPINC1, GRM5, NDUFB11, PDYN, GCH1, MAP4, TWNK, CTSB, SNCAIP, FTL, ASPSCR1, FOXP3, CSTB, RTN4, APBB1, CNR1, NGFR,
LDLR, FTH1, TTR, HCRT, NEFH, ITGA4, F3, AVP, ATXN7, EPM2A, SORL1, ADORA2A, NPY, ATP13A2, HTR1A, IL10, POLG, TSPO, AR, APH1A, PPARG, SPG11, CLU, SCN3A, APLP2,
SELP, MGAM, CBS, VWF, CXCL10, DCTN1, PITX3, NHLRC1, SLC1A3, OCLN, DNTT, VCAM1, BEAN1, MAPK8, CRYAB, SST, FGF2, TF, CHMP2B, ATL1, GBA1, GRIA1, CD79A, ITGAM, CAMP,
CCR5, AGER, PICALM, CST3, NTF3, L1CAM, CA4, ITGA2B, KCNQ2, GYPE, MAG, PROS1, MMP2, PARP1, GRIN2A, PTPA, PORCN, MBTPS1, GLUL, SCN2A, CTSD, PSENEN, SIRT1, GRM1, LINGO1,
CLDN5, NPPA, CP, MTR, APLP1, TRH, SERPINE1, CLCN1, CCL3, SLC6A4, DRD3, CYP2D6, BACE2, NFE2L2, DBH, TLR4, SCN1B, CCR2, PENK, TNFRSF1A, NPC1, PNMA2, EDA, NRTN, GABRG2,
CD68, CD40, PDE4D, PLA2G6, OMD, SPTBN2, PLEKHG4, UBB, CYP2D7, HLA-C, CARD17P, CAST, KNG1, AMPH, SLC18A3, ACO2, FMR1, ESR1, SETX, TMTC1, NOS2, OLIG2, NIPA1, GAL, TOMM40,
SYN1, MTOR, HTR1F, PLA2G1B, UBQLN2, HLA-DRB5, S1PR1, HLA-B, PRRT2, IL1A, APTX, APOB, NTS, SNCG, IL2, KCNQ3, IL17A, MAPK14, DPYSL2, PON1, APOA1, CCL5, HMGCR, SLC25A17, A2M,
ITGA2, NEFM, GAP43, TP53, VPS13A, GSR, SACS, GAPDH, BECN1, CNP, CXCR3, ELANE, TLR2, CD40LG, LEP, EDN1, TJP1, RTN4R, UBC, F7, MAP1B, VPS35, CALM1, ITM2B, AIFM1,
HDAC9, BCL2L1, CALM2, GRM4, CALM3, GAD1, HAP1, RELN, ATP1A3, DNM1L, IAPP, CD86, ABCD2, RPS27A, TAP1, CRH, TIMP1, AFG2A, SLC17A7, ADCYAP1, HSF1, DNAJB1, FYN, CLN3, STAT3,
DHCR24, HTRA2, UBQLN1, MX1, GRIA2, MPO, VEGFA, IL4, KIF5A, ATN1, CASP9, INA, MLX, GSTA4, STAT1, ALPP, EFHC1, CD80, BCS1L, ALPL, OPTN, SELE, SIRT2, CTSS, BIN1,
PPP1R1B, ALPG, ERCC6L, CR1, LPA, GSTA1, PANK1, SQSTM1, GSTA3, PRND, CASP6, GSTA2, AGAP3, CALB2, AFG3L2, TMEM106B, ALOX5AP, IL2RA, LMNB1, PPP1R12A, TTPA, HMGB1, NGB, JPH3, FASLG,
LMX1A, TBP, F8, RICTOR, MMP3, UBE2K, SLC12A3, CDKL5, SGCE, VIP, TFRC, CXCL12, CASP8, COG2, IFNA1, SLC2A1, ADA, HSPA8, CTLA4, CST7, ABCA1, SPP1, NTF4, SORT1, NAIP,
IL1RN, NR4A2, FN1, HLA-A, SPG7, ADCY2, REEP1, DNM2, DBN1, GOT2, CPVL, HNRNPA1, PPBP, PTEN, ATXN10, CSN1S1, ERVW-1, HRH3, CX3CR1, ASIC1, FABP3, DPYSL5, CCR1, TBX21, DLG4,
RAMP1, ADAM17, MSMB, SHH, TSPAN10, CDR2, ABCA7, TREM2, CALHM1, PER1, TXN, MYD88, VLDLR, TFPI, FOSB, TDP1, KCNJ13, SRC, STXBP1, GCDH, HS1BP3, MT3, ERG, HSP90AA1, PIK3C2A,
TOR1A, ABCB1, TRPV1, TNNT2, TNFRSF1B, CD44, ESR2, TLR3, ETHE1, ANG, CXCL9, NCAM1, HSPD1, MRS2, PLA2G7, GRM2, HDAC6, ANXA5, OGDH, ADM, HIF1A, ATM, GIGYF2, FGF1, CXCL1,
PRKCG, HSD17B10, ARSH, CSF2, SDF4, MECP2, ADNP, VDR, CTSA, POLR1D, GM2A, EPHA4, CYP46A1, P2RX7, IL7R, CD276, AMH, GOT1, EIF2AK3, CDNF, TPH1, PRF1, EN1, CS, FPR2,
LTA, IDO1, KCNK18, UBE2S, CHM, TPPP, PCLAF, GRIA4, IFT122, THBD, CDR1, CXCL8, COLQ, SURF1, ACTG1, F2R, FA2H, RAC1, CD34, HBA2, GAK, CYP2C19, TREX1, GSN, RAC3,
SLC6A3, NR0B1, TFAM, ZFYVE26, SERPINE2, ALOX5, FGF20, PSAP, SEMA3A, ACTB, OGT, SEPTIN5, INSR, ITPR1, PIN1, PANX1, HPR, CCDC62, HP, CXCL13, KCNJ10, SERPINB1, GPR37, PPIF, GJC2,
B2M, CCM2, PRL, APOH, THAP1, PF4, MFN2, G6PD, PNKD, PPARA, TUBA1A, NRG1, PPP2R2B, IGHMBP2, HLA-DRB1, CLEC16A, SLC17A6, PTGS1, COPS2, APCS, MARCHF7, MFN1, PTH, APOD, CRLF1,
DDIT3, HSPB8, TXNDC9, MAPK3, HIP1, HTR3A, SCARB2, ZDHHC17, PPT1, NELFCD, APBA1, SLC11A2, LYZ, HEXD, PTGDS, DRD1, TKT, NDUFA1, GPHN, GABBR1, AGT, RNF19A, KCNA1, HM13, UNC93B1,
NR3C1, WASHC5, EIF2B5, FGF14, ELP1, TTBK2, IGHV3-30, KAT5, EDNRA, KEAP1, CNTNAP2, TLR9, NPC2, CLCN2, SIRT3, GJA1, SP6, ATG4C, SPART, NF1, KRIT1, GLA, ABCD3, PPIG, PTPRD,
GAN, KLK6, GRIA3, LOX, BCL2, MAP3K12, GHRL, PER2, AVPR2, PTPRC, ZNF141, NRGN, PRRC2A, PDE5A, LAMP1, DYRK1A, SELL, ANGPT1, PREP, TGM2, HSPB1, SDC2, CCR6, SLC7A11, APOC1,
MAP3K13, CREBBP, DPP6, RCAN1, C5AR1, CD19, FKBP1A, CAMK2G, CNTN2, NFKBIA, EIF2S1, CD36, OLIG1, XRCC6, CCR7, GDF5, LRP5, MLC1, ZFYVE27, LARS1, KCNMA1, THY1, MARK3, LMNA, MMP1,
GPR162, MMP12, REST, TPP1, FGF8, TFCP2, CHRNB2, ASRGL1, CCK, CALCRL, CX3CL1, PTPN12, GCG, CCL4, F10, RTN3, TNFRSF21, ECE1, ATP7A, HIP1R, TRAC, AQP1, OR4F29, IFNG, DLST,
CREM, ALDH3A2, ELAVL3, CA1, OPA1, CD1D, FURIN, ISCU, TACR1, LRRK1, CA2, WFS1, TNFSF13B, IRF6, MS4A6A, ATP12A, APBA2, ATP4A, GABRA1, ETFA, NFASC, HFE, SIRT5, CXCR2, ADORA1,
M6PR, SCN4A, ENO1, PCDH19, BSCL2, DES, CPB2, FBXO7, CPLX2, SCARB1, SPG21, RNASEH2A, SRPX2, BCL2L11, FAAH, CLIP1, ITGAL, EPHA1, MAP3K5, P4HB, CTSC, HBA1, BLMH, PGRMC1, QPCT,
EPO, UBA52, GLS, NINJ2, PTPN11, CAV1, AHSG, PON2, TIMP2, CD69, APBB2, ATG5, DRD4, AOC3, TNNI3, COL4A1, CFAP410, IL23A, IL31RA, LAP3, CLN5, PTCH1, BCO1, CD52, CA13,
TAT, IARS1, GCLC, CNOT2, PTMS, ABAT, COQ2, CYP1A2, ELAVL4, XBP1, IFNAR1, SELPLG, COX4I1, C3, DNAJC5, UCP2, MGP, GPANK1, COA8, PDSS2, IRX2-DT, HOMER1, SERPINH1, SLITRK1, EPHX2,
TGFB2, SIRT6, ELOVL6, TRIM37, TTBK1, ACO1, SLC19A3, TAF15, OTC, PLAU, LCK, MARK2, PDCD10, CD200, KMO, FBLL1, HSPA1A, NDUFS4, SPR, GLS2, SNAP25, HTR2C, MB, PLA2G4A, SPHK2,
PADI2, HSPA9, GRIK1, SLC1A6, TYROBP, NPPB, CTRL, OR10K1, PPP4C, AFP, IL18, GJB6, NLRP3, OR10K2, RPSA, SERF1A, SERF1B, GUSB, VDAC1, AAAS, GGA1, SIRT7, OGG1, RAB3A, SLC6A2,
H3-3B, H3-3A, RANBP2, KCNN3, S1PR5, CD59, GLG1, DYNC1H1, CHGB, MPIG6B, SERPINF2, HSF4, HNRNPC, NDUFS7, ATF4, H3-7, SIRT4, GHRH, HNRNPDL, CHRFAM7A, HLA-E, LMX1B, PNPLA6, HTR1B, HLA-DPB1,
NPR1, SMPD1, SP1, KIF1B, NLE1, DLL1, FGD1, ARC, STMN2, CARTPT, CDC42, SLC25A16, NOS1, TNFSF10, CXCL2, ADRB1, ITGB3, ABCC8, EFS, EIF4G1, ERN1, S1PR3, GUCY2C, HSD17B4, TES,
FGB, PACRG, SULT2A1, OR10T2, MANF, CORT, FBL, PTGES, IRF1, BBS2, F12, KCNC1, AGTR1, GP6, EXOC3L2, SLC1A1, UNC13A, AP1G1, RD3, CDH2, SLC17A5, MAPK1, FIG4, CXCL11, KCNC3,
NCAN, EIF2B2, MAPK9, PDE10A, ECI1, GABRD, AFF2, SYVN1, HYDIN, NRCAM, GAB2, CCL13, GRK2, ETV3, CAPN2, NMT1, CRYZ, LATS2, GALR2, CA14, LY96, TYK2, GZMB, GAMT, VSNL1,
NQO1, GC, SMPD2, PKM, SCO2, GPAA1, CLDN11, FOXP2, HTRA3, SIL1, DRD5, AHR, MIF, HNRNPA2B1, LTF, SYT11, GNRH1, ZFPM1, IDH2, PAFAH1B1, IREB2, BMP2K, MNX1, HSPA5, OTX2,
IKBKG, MRI1, SEMA6C, CHIT1, SRR, COX5A, ADRB2, CCR3, C1QB, CD46, CSF1R, PTPRZ1, CHGA, EGR1, MSRA, VGF, ACE2, PNPO, MYOM3, NSF, DARS2, PROCR, APAF1, CETP, NR3C2,
LDB3, EPOR, NOX1, C19orf12, PRKCH, PACSIN1, DPT, PRDX1, ELAVL2, FSIP1, PDE4A, ST13, OMG, LPL, ABCA2, FLOT1, SNAP91, GALNS, ECE2, IRF3, SLC25A27, GGT1, DNAH14, DNAH12, FLVCR2,
KCNJ8, CDSN, ELOVL1, CIITA, JAK2, PEX1, KIFAP3, AMIGO2, PCNA, CCL20, VKORC1, ASS1, WIPF2, BMP7, WNT1, SEPTIN9, NPTX2, TGM1, JAG1, HLA-DQA1, SV2A, FLNA, SYN3, QDPR, IGFBP3,
SCG2, IMMT, GSK3A, CADM1, SIRPA, F13A1, ATXN1L, NONO, HVCN1, MMP8, SPHK1, AADAT, CD200R1, NUMB, STAT4, GSTO1, SNAP23, NOX4, CNST, RNASE2, SHPK, HAND1, TCERG1, CD5, ESAM,
GET4, TYR, HTR1D, SLC27A2, OR6B2, MDK, MDH1, TNFRSF12A, XIAP, NPEPPS, ANK1, RPS6KB1, CYP2C9, MAP3K11, ACP3, SYNE1, DNM1, ATP2B2, DAD1, SUOX, DDX20, ADD1, DPP4, DLD, WAPL,
SOCS3, SIGMAR1, PNMT, NAGA, GRB2, ATG7, HDAC3, HSP90B1, ERBB4, LINGO2, SYN2, TAF1, SLC6A1, NDUFS3, CNTN1, SLC41A1, EIF2B1, RETN, PMP22, CD27, CYP4F2, GSTM1, TRPM7, TGM6, EVI5,
MRPS7, IFNAR2, NTSR1, GGA3, NEFL, CAMK2A, DNAH9, RAB29, NAA50, LRPPRC, MS4A6E, KMT2A, RBPJ, RELA, CABIN1, SCRG1, CACNA1B, ATF6, CCS, ACTA1, CCL7, ABCB7, KDR, FICD, ATF3,
BDKRB2, NOG, WDFY2, ACTA2, CNTFR, GSTM2, NEDD4, FBXO17, SPTAN1, COL25A1, SLC8A1, C8A, PER3, IRS1, H1-2, TRPM4, HYI, SOX2, EMG1, DDIT4, PPIA, RGMB, CRHR1, CLNK, FXYD1,
RHO, REL, KCNA2, TDO2, DUOX1, PNMA1, PTN, DENND2B, ACSL1, CCNA2, CD47, EMX1, RYR1, MCOLN1, NHS, UCHL1, FUT2, PRDX6, LRP2, CYP3A4, NOP56, SATB2, TNR, SYT12, ADAMTS13,
S100A9, KCNN4, HTR2A, PFKM, MEF2D, ACKR1, ADAM9, IFT57, CYGB, RRBP1, SGSH, ERAS, HK1, APBA3, TIMM8A, CD2AP, UBE2H, POLR3A, MIXL1, HCN2, HABP2, LIG3, CHRM1, PC, LRP8,
ACOX1, PIK3CG, PTP4A1, B3GAT1, TLR7, IL22, CALR, CCL4L2, SCAI, TJP2, MS4A4E, ANP32A, ABCD4, HLA-DQB3, LCN2, TNPO1, SHBG, CHRNA7, ICAM3, PDE7A, NNMT, CASP2, CD163, IDH1, CDH5,
MMEL1, PGF, OLR1, SUMO3, AP4M1, GZMM, CCL4L1, AATF, TPI1, PKLR, SLC30A3, LGALS3, SYNJ1, F9, ARRB1, NEUROG2, MAP2K4, CH25H, NR1H2, C5, DEPDC5, ANO10, PPARGC1A, WASHC1, TSKU,
OPRM1, ACSBG1, VEGFB, PABPC1, IGF1R, FGA, ARRB2, XK, WNT3A, CD63, PTPN3, CFP, GLO1, LGALS4, MYO5A, P2RX3, EPHB3, GRIN1, SERPIND1, NMNAT1, IDUA, FKBP4, SIAH1, RYR3, RIPK1,
PQBP1, DUOX2, PSMC6, HDAC4, PICK1, APOA2, GPC5, KIF11, GALR1, SUMO2, C6, NFIX, TPM1, SELENOS, TRPV4, RAF1, GRID2, NCR3, DARS1, DBI, BNIP3, DIABLO, SREBF2, SLC33A1, SUMF1,
PRSS21, NALF2, KCNJ11, SCN2B, VPS54, NKX2-2, OR10R2, CACNA1H, HLA-DRB4, PTGER4, MDH2, UBR5, MMP14, PIDD1, SERPINA3, GNAL, CFH, NRP1, SLC32A1, CLEC3B, PPP2CA, CASK, SLC12A6, PLA2G2A, GAA,
SLC25A22, PRDX5, PLVAP, SEBOX, CD83, GEMIN6, CXCR4, SYT1, BAG5, CHCHD4, ITGB2, PGK1, HDAC2, RTN2, SOX1, AP5Z1, HECTD2, LARGE1, GABRA3, KYAT1, WWC1, TRA2B, SAMHD1, CASP7, CDKN2A,
STUB1, PSPN, PDHX, TIMM23, IRAK4, BGLAP, ANGPT2, HNMT, METRN, CYP27B1, ZNF512B, AMT, NFAT5, GPC1, IMMP2L, CEBPD, UCN, IL1R1, SUMF2, CYP2E1, HSPBP1, ALDH2, ANPEP, YWHAE, GTSE1,
CTBS, CTNNA3, DAXX, PEX13, WASH7P, BLVRA, BCAN, AOC2, CD1C, IMPA1, ELP3, GPR17, CAPN1, PLD1, VCL, PROM1, SPAG1, CYBA, HRAS, HCN1, CHRM2, GRM7, STX6, WASH6P, EN2,
RHBDL1, BAG1, MEFV, BAIAP2, GNB3, TNK1, OAT, FOLH1, PIK3C3, LRRTM3, DGKQ, SLC40A1, PHF6, DAND5, ALDH7A1, PLEK, GBE1, GRK5, SH3GL3, BMP2, AMBP, RAG1, STAT6, ATXN2L, HRH2,
KLF4, KLRB1, H4C3, H4C2, H4C1, H4C6, H4C5, H4C4, H4C12, H4C11, H4C9, H4C8, H4C15, RNF31, NADK, DAPK1, TSC2, LBR, H4C14, TNFRSF11B, UCHL3, HEPACAM, ALDH1A1, DAO, ATCAY,
BEND5, H4C13, PDGFB, TNS1, H4C16, MALL, CDK2, KCNT1, LGI2, NAMPT, DOCK3, MOBP, FLT1, IL6R, NAGLU, MMP7, ARG1, SLC16A2, PRDX2, MYRF, SLC8A2, CCL19, PML, CCL1, SOAT1,
YWHAG, DNAJA1, NAPA, KLHL1, NFIC, GARS1, MARCKS, KCNK9, GRIN2D, GYPC, SET, IGF2R, ARSB, CIB1, CCL8, COXFA4, TNFRSF19, LGI4, FKTN, MON1A, ABCG2, PNP, IL27, HSPA1B, USP24,
PITX1, FECH, AP4B1, LAMP2, EGFR, PIKFYVE, CCL11, GRIN2C, PFN1, SMAD2, PAX6, MMP25, RANGRF, RGS4, HSPE1, RER1, DST, CYP7B1, HAND2, NDUFS2, IDS, LGALS1, SLC52A3, LDB1, APOA5,
KYNU, AGL, RTN1, DCTN2, FGFR2, MPHOSPH9, ARSD, LILRA3, GPX3, MCCC1, ACAN, KIF1A, MYO6, HDGFL2, GABRB3, SYK, SH2D2A, PTH1R, ADAM22, KLK1, APOC3, ANO3, STAT2, COQ8A, SOCS1,
RRM2, RCOR1, TMED10, BSG, GRM8, PNOC, HAS1, CTSL, UGT1A1, NECTIN1, CAV2, SOCS2, PHYH, SRSF9, ASCL1, CTF1, GALR3, TCHH, SNPH, SLC30A1, ZMPSTE24, GEMIN5, ANXA1, MMP10, DDHD2,
NDUFV2, PROC, RASD2, BMP4, BTBD9, YWHAB, POU2F3, MYEF2, MS4A4A, TGS1, AP4E1, TOMM20, HES5, SAA1, CYP11B2, DNMBP, STIM1, GSTP1, RGPD3, P2RY1

Set: central nervous system disease
A nervous system disease that affects either the spinal cord (myelopathy) or brain (encephalopathy) of the central nervous system. (Human Disease Ontology, DOID_331)
